GO term: acetaldehyde dehydrogenase (NAD+) activity
Species: Rattus norvegicus
Database: Gene Ontology annotations
Description: Catalysis of the reaction: acetaldehyde + NAD+ + H2O = acetate + NADH + 2 H+.
Identifier: GO:0140087
Parent terms: is a aldehyde dehydrogenase (NAD+) activity
Aspect: molecular function
Evidence codes: IEA electronic annotation; ISO sequence orthology; ISS sequence or structural similarity

Genes annotated directly (4):
- Aldh1a1 (aldehyde dehydrogenase 1 family, member A1): enables, ISS; IEA; ISO
- Aldh1b1 (aldehyde dehydrogenase 1 family, member B1): enables, IEA; ISO
- Aldh2 (aldehyde dehydrogenase 2 family member): enables, IEA; ISO
- Aldh9a1 (aldehyde dehydrogenase 9 family, member A1): enables, ISS; IEA; ISO
